# DIABLO

Organism: Homo sapiens
Source: miEAA, miRTarBase mature

microRNAs (31):
hsa-let-7a-5p, hsa-let-7b-5p, hsa-let-7c-5p, hsa-let-7d-5p, hsa-let-7e-5p, hsa-let-7f-5p, hsa-let-7g-5p, hsa-let-7i-5p, hsa-miR-1251-3p, hsa-miR-1262, hsa-miR-1294, hsa-miR-16-5p, hsa-miR-202-3p, hsa-miR-218-5p, hsa-miR-2278, hsa-miR-26b-5p, hsa-miR-29a-3p, hsa-miR-34a-5p, hsa-miR-4316, hsa-miR-4455, hsa-miR-4458, hsa-miR-4500, hsa-miR-4506, hsa-miR-4701-3p, hsa-miR-555,
hsa-miR-609, hsa-miR-646, hsa-miR-6736-5p, hsa-miR-6741-5p, hsa-miR-6772-5p, hsa-miR-98-5p
